Organism: Homo sapiens
Source: Harmonizome dataset GeneRIF Biological Term Annotations
Set type: biological term
Association: gene-biological term associations from literature-supported statements describing functions of genes
Measurement: association by literature curation

Genes (29):
- ACE (angiotensin I converting enzyme)
- ADIPOQ (adiponectin, C1Q and collagen domain containing)
- APOA1 (apolipoprotein A1)
- APOB (apolipoprotein B)
- CCL2 (C-C motif chemokine ligand 2)
- CD40 (CD40 molecule)
- CELF1 (CUGBP Elav-like family member 1)
- CHI3L1 (chitinase 3 like 1)
- CXCL10 (C-X-C motif chemokine ligand 10)
- CXCL11 (C-X-C motif chemokine ligand 11)
- CXCL5 (C-X-C motif chemokine ligand 5)
- F2 (coagulation factor II, thrombin)
- IFI16 (interferon gamma inducible protein 16)
- IGF1 (insulin like growth factor 1)
- IGFBP3 (insulin like growth factor binding protein 3)
- IL6 (interleukin 6)
- IL6R (interleukin 6 receptor)
- KRT9 (keratin 9)
- MTTP (microsomal triglyceride transfer protein)
- NAMPT (nicotinamide phosphoribosyltransferase)
- OLR1 (oxidized low density lipoprotein receptor 1)
- PADI2 (peptidyl arginine deiminase 2)
- PADI4 (peptidyl arginine deiminase 4)
- PLOD2 (procollagen-lysine,2-oxoglutarate 5-dioxygenase 2)
- PROZ (protein Z, vitamin K dependent plasma glycoprotein)
- SLC2A10 (solute carrier family 2 member 10)
- SRD5A1 (steroid 5 alpha-reductase 1)
- TERT (telomerase reverse transcriptase)
- TNF (tumor necrosis factor)

Gene set: pad
